Organism: Homo sapiens
Source: Rat Genome Database disease ontology annotations
Evidence codes: IAGP association of genotype and phenotype

Genes annotated directly (4):
- COL6A1 (collagen type VI alpha 1 chain): IAGP from ClinVar; IAGP from OMIM; IAGP from ClinVar PMID:10329467; 21 more | susceptibility, IAGP PMID:8782832
- COL12A1 (collagen type XII alpha 1 chain): IAGP from ClinVar PMID:25741868
- COL6A2 (collagen type VI alpha 2 chain): IAGP from ClinVar; IAGP from ClinVar PMID:11381124; IAGP from ClinVar PMID:11865138; 23 more | susceptibility, IAGP PMID:8782832
- COL6A3 (collagen type VI alpha 3 chain): IAGP from ClinVar; IAGP from ClinVar PMID:11992252; IAGP from ClinVar PMID:15563506; 16 more

Disease: Bethlem myopathy 1A
A Bethlem myopathy that has material basis in heterozygous mutation in the COL6A1 gene on chromosome 21q22.
Identifier: DOID:0061198
Synonyms: BTHLM1A
Parent terms: is a Bethlem myopathy; is a autosomal dominant disease
